# mitotic DNA damage checkpoint (GO:0044773)

Organism: Caenorhabditis elegans
Source: WormEnrichr library Coexpression Predicted GO Biological Process 2018
Set type: genes predicted for the term from their co-expression with genes already linked to it

Genes (145):
- acly-2 (ATP-citrate synthase)
- ani-2 (Anillin-like protein 2)
- apc-1 (Anaphase-promoting complex subunit 1)
- aptf-3 (Transcription factor AP-2 C-terminal domain-containing protein)
- ari-1.4 (Ariadne domain-containing protein;RBR-type E3 ubiquitin transferase)
- aspm-1 (Calponin-homology (CH) domain-containing protein)
- athp-2 (Bromodomain adjacent to zinc finger domain protein 1A)
- cas-2 (C-CAP/cofactor C-like domain-containing protein)
- cdt-2 (WD_REPEATS_REGION domain-containing protein)
- cec-10 (Chromo domain-containing protein)
- ced-3 (Cell death protein 3 subunit p17)
- cep-1 (Transcription factor cep-1)
- chl-1 (ATP-dependent DNA helicase chl-1)
- cin-4 (DNA topoisomerase-like protein cin-4)
- cku-70 (Ku domain-containing protein)
- clk-2 (Telomere length regulation protein clk-2)
- coh-3 (Rad21/Rec8-like protein C-terminal eukaryotic domain-containing protein)
- coh-4 (Rad21/Rec8-like protein C-terminal eukaryotic domain-containing protein)
- cpar-1 (Histone H3-like centromeric protein cpar-1)
- cpb-3 (Cytoplasmic polyadenylation element-binding protein 3)
- cpg-1 (Chondroitin proteoglycan 1)
- cye-1 (G1/S-specific cyclin-E)
- cyp-31A2 (CYtochrome P450 family)
- cyp-31A3 (CYtochrome P450 family)
- dna-2 (DNA replication ATP-dependent helicase/nuclease DNA2)
- dog-1 (Helicase ATP-binding domain-containing protein)
- drp-1 (Dynamin-1-like protein drp-1)
- ect-2 (Protein ECT2)
- egg-4 (Inactive protein-tyrosine phosphatase egg-4)
- egg-5 (Inactive protein-tyrosine phosphatase egg-5)
- ego-1 (RNA-directed RNA polymerase)
- elli-1 (Enlarged germline granules protein 1)
- eri-1 (3'-5' exonuclease eri-1)
- exo-3 (DNA-(apurinic or apyrimidinic site) endonuclease;exodeoxyribonuclease III)
- F25G6.9 (Signal recognition particle 14 kDa protein)
- F26F2.7 (Protein TAPT1 homolog)
- F52C6.3 (Ubiquitin-like domain-containing protein)
- F56D2.2 (RBR-type E3 ubiquitin transferase)
- fcd-2 (FANCD2)
- gla-3 (C3H1-type domain-containing protein)
- gld-3 (Defective in germ line development protein 3)
- glh-2 (ATP-dependent RNA helicase glh-2)
- glp-1 (glp-1/Notch intracellular domain)
- gly-14 (Alpha-1,3-mannosyl-glycoprotein 2-beta-N-acetylglucosaminyltransferase)
- gon-4 (GON-4-like protein)
- hcp-1 (HoloCentric chromosome binding Protein)
- hcp-2 (HoloCentric chromosome binding Protein)
- hcp-4 (HoloCentric chromosome binding Protein)
- him-1 (Structural maintenance of chromosomes protein 1)
- him-17 (High Incidence of Males (increased X chromosome loss))
- him-3 (HORMA domain-containing protein)
- him-6 (RecQ-like DNA helicase blm-1)
- hira-1 (Protein HIRA;Protein HIRA-like C-terminal domain-containing protein)
- hmg-12 (High mobility group protein hmg-12)
- hrde-1 (Argonaute protein hrde-1)
- hsr-9 (Protein hsr-9)
- htp-3 (HORMA domain-containing protein)
- icp-1 (Inner centromere protein ARK-binding domain-containing protein)
- ifet-1 (Translational repressor ifet-1)
- ima-1 (Importin subunit alpha-1)
- ima-2 (Importin subunit alpha-2)
- immt-2 (MICOS complex subunit MIC60-2)
- ints-2 (INTegrator complex Subunit homolog)
- inx-22 (Innexin)
- isw-1 (Chromatin-remodeling complex ATPase chain isw-1)
- K12D12.5 (RNase H domain-containing protein)
- kca-1 (Kinesin Cargo Adaptor)
- klp-18 (Kinesin motor domain-containing protein)
- klp-19 (Kinesin-like protein klp-19)
- let-99 (Protein let-99)
- lex-1 (Tat-binding homolog 7)
- mcm-10 (Protein MCM10 homolog)
- mel-28 (Protein mel-28)
- met-2 (Histone-lysine N-methyltransferase met-2)
- mre-11 (Double-strand break repair protein mre-11)
- mrp-4 (Multidrug resistance-associated protein 1)
- mrp-7 (Multidrug resistance protein mrp-7)
- msh-2 (DNA mismatch repair proteins mutS family domain-containing protein)
- msh-5 (MutS protein homolog 5)
- msh-6 (DNA mismatch repair protein)
- mus-101 (BRCT domain-containing protein)
- mut-14 (RNA helicase)
- mut-7 (Exonuclease mut-7)
- nasp-2 (Tetratricopeptide SHNi-TPR domain-containing protein)
- nmy-2 (Myosin-11)
- nos-1 (Nanos-type domain-containing protein)
- npp-10 (Nuclear pore complex protein Nup98)
- npp-14 (Nuclear pore complex protein 14)
- npp-15 (Nuclear pore complex protein 15)
- npp-21 (TPR_MLP1_2 domain-containing protein)
- npp-6 (NUP160 middle TPR domain-containing protein)
- npp-9 (Nuclear Pore complex Protein)
- ntl-2.2 (NOT2/NOT3/NOT5 C-terminal domain-containing protein)
- orc-1 (Origin recognition complex subunit 1)
- par-3 (PDZ domain-containing protein;Partitioning defective protein 3)
- pash-1 (DRBM domain-containing protein)
- pgap-1 (GPI inositol-deacylase)
- plk-1 (Serine/threonine-protein kinase plk-1)
- plk-2 (Serine/threonine-protein kinase plk-2)
- pold-1 (DNA polymerase delta catalytic subunit)
- pole-1 (DNA polymerase epsilon catalytic subunit)
- polh-1 (DNA polymerase eta)
- polq-1 (DNA polymerase theta)
- prde-1 (piRNA biogenesis factor prde-1)
- prg-1 (Piwi-like protein 1)
- puf-3 (PUM-HD domain-containing protein)
- puf-5 (Pumilio domain-containing protein 5)
- puf-8 (PUM-HD domain-containing protein)
- rcor-1 (REST corepressor rcor-1)
- rga-3 (Rho-GAP domain-containing protein)
- rme-2 (EGF-like domain-containing protein)
- rnp-8 (RRM domain-containing protein)
- rod-1 (Kinetochore-associated protein rod-1)
- rpn-2 (26S proteasome non-ATPase regulatory subunit 1)
- rrf-3 (RNA-directed RNA polymerase)
- rtel-1 (Regulator of telomere elongation helicase 1 homolog)
- scc-1 (Sister chromatid cohesion protein 1)
- sdha-2 (Succinate dehydrogenase)
- sep-1 (Separin homolog sep-1)
- set-9 (Histone-lysine N-methyltransferase set-9)
- shq-1 (Protein SHQ1 homolog)
- sin-3 (Paired amphipathic helix protein sin-3)
- smc-4 (Structural maintenance of chromosomes protein 4)
- smgl-2 (ATP-dependent RNA helicase DHX34)
- snpc-1.2 (SNAPc (Small Nuclear RNA Activating Complex) homolog)
- spd-1 (Protein regulator of cytokinesis 1)
- spd-2 (Spindle-defective protein 2)
- spd-5 (Spindle-defective protein 5)
- such-1 (Suppressor of spindle checkpoint defect 1)
- sun-1 (Sun domain-containing protein 1)
- tbc-2 (PH domain-containing protein)
- tbcd-1 (Tubulin-specific chaperone D)
- tim-1 (Protein timeless homolog)
- top-3A (DNA topoisomerase 3)
- tpp-2 (Tripeptidyl-peptidase 2)
- ufd-3 (PUL domain-containing protein;Ubiquitin fusion degradation protein 3 homolog)
- wago-4 (Argonaute protein wago-4)
- wee-1.3 (Membrane-associated tyrosine- and threonine-specific cdc2-inhibitory kinase wee-1.3)
- wrn-1 (ATP-dependent helicase wrn-1)
- xpf-1 (DNA repair endonuclease XPF)
- Y57A10A.31 (RING-type domain-containing protein)
- zipt-7.1 (Zinc transporter zipt-7.1)
- ZK973.1 (S1 motif domain-containing protein)
- zwl-1 (Protein zwilch homolog)
- zyg-9 (Zygote defective protein 9)
